Organism: Drosophila melanogaster
Source: FlyBase gene groups

Members (2):
- stnA (stoned A)
- stnB (stoned B)

Gene group: Stonins (STON)
Identifier: FBgg0000098
Parent terms: subgroup of Intracellular transport coat, scaffold and adaptor proteins (ITCSAP)
